# positive regulation of transcription of Notch receptor target (GO:0007221)

Organism: Rattus norvegicus
Source: miEAA, GO Annotations indirect mature

microRNAs (2):
- rno-miR-34a-3p
- rno-miR-34a-5p
